Organism: Rattus norvegicus
Source: Gene Ontology annotations
Aspect: biological process
Evidence codes: ISO sequence orthology; ISS sequence or structural similarity

Genes annotated directly (2):
- Dlx2 (distal-less homeobox 2): involved in, ISS; ISO
- Dlx1 (distal-less homeobox 1): involved in, ISS; ISO

GO term: positive regulation of amacrine cell differentiation
Any process that activates or increases the frequency, rate or extent of amacrine cell differentiation.
Identifier: GO:1902871
Synonyms: positive regulation of amacrine neuron differentiation; up regulation of amacrine cell differentiation; up regulation of amacrine neuron differentiation; up-regulation of amacrine cell differentiation; up-regulation of amacrine neuron differentiation; upregulation of amacrine cell differentiation
Parent terms: is a positive regulation of neuron differentiation; is a regulation of amacrine cell differentiation
Regulates: positively regulates amacrine cell differentiation
